Cell type: CA1-dorsal Principal, Hippocampus
Species: Homo sapiens
Database: ScType database
Tissue: Hippocampus

Expressed markers (18):
GRIN2A, KLK8, EGFL6, STAC, RGS14, GREM1, GM10754, STRIP2, SATB2, FIBCD1, SLC9A2, C1QL3, SYT1, SPINK8, LEFTY1, WFS1, HTR1B, NPR3
